Organism: Gallus gallus
Source: Gene Ontology annotations
Aspect: biological process
Evidence codes: IBA biological aspect of ancestor; IEA electronic annotation

Genes annotated directly (1):
- SLC7A9 (solute carrier family 7 member 9): involved in, IBA; IEA

Genes annotated directly: involved in, IEA (4):
CTNS, SLC1A4, SLC3A1, SLC7A11

GO term: L-cystine transport
The directed movement of L-cystine (also known as dicysteine) into, out of or within a cell, or between cells, by means of some agent such as a transporter or pore.
Identifier: GO:0015811
Parent terms: is a sulfur amino acid transport; is a neutral amino acid transport; is a L-amino acid transport; is a modified amino acid transport
